Organism: Mus musculus
Source: MSigDB 2026.2.Mm, GO biological process

Members (24):
Chp1, Ctnnd1, Eef2k, Epha7, Errfi1, Gfra2, Iqgap1, Jun, Mob1b, Nek10, Ngf, Nrg1, Ppp2ca, Ppp2r5b, Ppp2r5d, Prlr, Ptprc, Rap2a, Rap2b, Rap2c, Rassf2, Tom1l1, Vegfa, Vegfc

Gene list: GOBP_REGULATION_OF_PROTEIN_AUTOPHOSPHORYLATION
regulation of protein autophosphorylation
Exact source: GO:0031952
